protein binding (part 5 of 61)
Homo sapiens, Gene Ontology annotations

Binding to a protein.

Identifier: GO:0005515
Synonyms: protein amino acid binding
Parent terms: is a binding
Child terms with annotated genes: SNARE binding (98); opsonin binding (21); complement binding (25); farnesylated protein binding (1); G-protein alpha-subunit binding (31); fibronectin binding (29); p53 binding (71); opsin binding (5); dystroglycan binding (12); signaling receptor binding (1356); calmodulin binding (123); lamin binding (17); profilin binding (12); beta-catenin binding (105); cytoskeletal protein binding (962); transcription factor binding (592); Wnt-protein binding (31); growth factor binding (128); enzyme binding (2112); protein domain specific binding (603); cytokine binding (142); clathrin binding (47); cyclin binding (32); hemoglobin binding (9); GTP-dependent protein binding (24); beta-2-microglobulin binding (11); kininogen binding (2); heat shock protein binding (133); translation initiation factor binding (33); G-protein beta-subunit binding (24); G-protein gamma-subunit binding (2); haptoglobin binding (2); ubiquitin-like protein binding (112); copper-dependent protein binding (2); GTPase activating protein binding (12); apolipoprotein binding (18); very-low-density lipoprotein particle binding (5); inhibin binding (4); nodal binding (6); co-receptor binding (13); histone binding (172); identical protein binding (2226); X11-like protein binding (1); ATP-dependent protein binding (7); SMC family protein binding (1); laminin binding (25); proteoglycan binding (40); angiostatin binding (4); phosphatidylinositol 3-kinase binding (27); insulin binding (5); insulin receptor substrate binding (13); transmembrane transporter binding (148); S100 protein binding (14); alpha-catenin binding (11); gamma-catenin binding (12); dynein light chain binding (9); dynein heavy chain binding (14); dynein intermediate chain binding (37); TRAIL binding (5); SMAD binding (79)
Aspect: molecular function
Further genes annotated only to more specific terms: 1014
Evidence codes: IDA direct assay; IMP mutant phenotype; IPI physical interaction; ISS sequence or structural similarity; TAS traceable author statement

Genes annotated directly, continued:
- NAP1L5: enables, IPI with SNRPB2 PMID:32296183; IPI with ATF4 PMID:32296183; IPI with SYCE2 PMID:32296183; IPI with NAP1L2 PMID:32296183
- NOS2: enables, IPI with UniProtKB:P07901 PMID:12855682; IPI with SPSB4 PMID:21199876; IPI with SPSB1 PMID:21199876; IPI with SPSB2 PMID:21199876; 1 more
- ACOT2: enables, IPI with NLGN3 PMID:25464930
- KCNAB3: enables, IPI with GMDS PMID:32296183; IPI with PLEKHF2 PMID:32296183; IPI with KCNAB2 PMID:33961781
- GOLPH3L: enables, IPI with HTT PMID:23275563; IPI with ZDHHC17 PMID:24705354; IPI with LNX1 PMID:25416956; IPI with TOR1A PMID:32814053; 2 more
- DCAF7: enables, IPI with DYRK1A PMID:14593110; IPI with DYRK1B PMID:14593110; IPI with PARD3 PMID:14676191; IPI with MAP3K1 PMID:14743216; 56 more
- PPP2R2C: enables, IPI with PPP2CA PMID:19156129; IPI with PPP2CA PMID:24126060; IPI with HSF1 PMID:25816751; IPI with IER5 PMID:25816751; 1 more
- KIF27 (kinesin family member 27): enables, IPI with MAGEA3 PMID:32296183; IPI with MAGEA6 PMID:32296183
- IGSF1: enables, IPI with BMPR1B PMID:11266516; IPI with ACVR2A PMID:11266516; IPI with ACVR1B PMID:11266516; IPI with ACVRL1 PMID:11266516; 3 more
- SPAG4: enables, IPI with SEPTIN12 (occurs in sperm midpiece) PMID:25775403; IPI with UniProtKB:A5PKU2 PMID:32296183; IPI with SCD PMID:32296183; IPI with GOSR2 PMID:32296183; 23 more
- LAP3: enables, IPI with USF1 PMID:32296183; IPI with ZNF76 PMID:32296183; IPI with CBX5 PMID:32296183; IPI with CBX3 PMID:32296183; 7 more
- PSMA7: enables, IPI with PSMA2 (occurs in cytosolic proteasome complex) PMID:12376572; IPI with PSMA1 PMID:14733938; IPI with PSMA4 PMID:14733938; IPI with PSMA6 PMID:14733938; 51 more
- GP6: enables, IPI with FYN PMID:1715582; IPI with LYN PMID:1715582; IPI with FYN PMID:19940238; IPI with LYN PMID:19940238; 1 more
- ING4: enables, IPI with TP53 PMID:12750254; IPI with EP300 PMID:12750254; IPI with RELA PMID:15029197; IPI with UniProtKB:P68431 PMID:17157298; 14 more
- L1TD1: enables, IPI with HNRNPA2B1 (occurs in nucleus) PMID:25702638; IPI with HNRNPA2B1 (occurs in nucleus) PMID:30021884
- APEH: enables, IPI with IST1 PMID:16189514; IPI with LGALS8 PMID:25416956; IPI with IST1 PMID:25416956; IPI with LGALS8 PMID:31515488; 2 more
- KRT25: enables, IPI with HGS PMID:32296183; IPI with KRT86 PMID:32296183; IPI with PPL PMID:32296183; IPI with KRT75 PMID:32296183; 18 more
- COPA: enables, IPI with COPE PMID:16169070; IPI with CEMIP PMID:25051373; IPI with TMEM41B PMID:30352685; IPI with COPE PMID:33961781; 1 more
- ERH: enables, IPI with TASOR2 PMID:21516116; IPI with SNRPD3 PMID:23236152; IPI with CHTOP PMID:25284789; IPI with TASOR2 PMID:25416956; 14 more
- FAM167A: enables, IPI with GMCL1 PMID:28514442; IPI with GMCL1 PMID:31515488; IPI with DTNB PMID:32296183; IPI with PPP3CA PMID:32296183; 11 more
- ARHGAP11B: enables, IPI with SLC25A5 PMID:31883789; IPI with SLC25A4 PMID:31883789
- MOB3B: enables, IPI with NT5C2 PMID:16189514; IPI with NT5C2 PMID:19060904; IPI with STK3 PMID:32296183
- CABYR: enables, IPI with GSK3B PMID:15752768
- BANF1: enables, IPI with EMD PMID:12163176; IPI with LMNA PMID:22399800; IPI with EMD PMID:22399800; IPI with ANKLE1 PMID:22399800; 29 more
- CNR1 (cannabinoid receptor 1): enables, IPI with ADORA2A (occurs in perinuclear region of cytoplasm) PMID:17356572; IPI with CNRIP1 PMID:17895407; IPI with ADORA2A (occurs in perinuclear region of cytoplasm) PMID:23296780; IPI with ADORA2A (occurs in perinuclear region of cytoplasm) PMID:28102227; 2 more
- NECAP1: enables, IPI with AP1B1 PMID:32296183
- AGTRAP: enables, IPI with PBX3 PMID:16189514; IPI with PITPNC1 PMID:16189514; IPI with PBX3 PMID:19060904; IPI with PITPNC1 PMID:19060904; 181 more
- SEMA3C: enables, IPI with TTC38 PMID:33961781
- SERPINA5: enables, IPI with FN1 PMID:24388360; IPI with ACR PMID:7521127; IPI with SEMG1 PMID:8665956; IPI with KLK3, SEMG2 PMID:8665956; 1 more
- DDN: enables, IPI with MAGI1 PMID:16464232; IPI with UniProtKB:O88382 PMID:16751601; IPI with SH3KBP1 PMID:16751601
- PAX8: enables, IPI with WWTR1 PMID:19010321; IPI with NUCLEOLIN PMID:20195357; IPI with SERINC1 PMID:20195357; IPI with SS18L1 PMID:32296183; 8 more
- KCNS1: enables, IPI with KCNB1 PMID:10484328
- ACO1: enables, IPI with FBXL5 PMID:19762596; IPI with FBXL5 PMID:19762597; IPI with BRAF PMID:35512704
- LEPR: enables, IPI with SNX6 PMID:11279102; IPI with UBC PMID:16482222; IPI with GRB2 PMID:17474147; IPI with LEPROT PMID:18042720; 5 more
- PPP1R16A: enables, IPI with PUF60 PMID:16169070; IPI with TRIP6 PMID:16189514; IPI with TRIP6 PMID:19060904; IPI with PPP1CB PMID:21516116; 45 more
- PSMA3: enables, IPI with STUB1 PMID:11146632; IPI with PSMA2 (occurs in cytosolic proteasome complex) PMID:12376572; IPI with HHEX PMID:12826010; IPI with PSMA2 (occurs in cytosolic proteasome complex) PMID:14733938; 110 more
- ORAI2: enables, IPI with ORAI1 PMID:17442569; IPI with CRACR2A PMID:20418871; IPI with STIM1 PMID:32415068; IPI with ORAI1 PMID:32415068; 1 more
- B3GALNT2: enables, IPI with TMBIM1 PMID:32296183
- NLRC4: enables, IPI with CASP1 PMID:11374873; IPI with CASP1 PMID:11390368; IPI with BCL10 PMID:11472070; IPI with NLRP1 PMID:11472070; 8 more
- RDH10: enables, IPI with GAD2 PMID:32296183; IPI with ACSF2 PMID:32296183; IPI with RMDN2 PMID:32296183; IPI with DDA1 PMID:32296183
- NOMO1: enables, IPI with SEC61G, SEC61B, SEC61A1, NOMO3 PMID:32820719
- PIP4K2B: enables, IPI with HMBOX1 PMID:25416956; IPI with SPRY4 PMID:28514442; IPI with PRPF3 PMID:32296183; IPI with PSMB1 PMID:32296183; 10 more
- GRM6: enables, IPI with GRM6 PMID:17405131; IPI with RAMP1 (occurs in plasma membrane) PMID:39083597
- STEAP1B: enables, IPI with STEAP1 PMID:28514442; IPI with TMBIM6 PMID:32296183; IPI with FOXD4L6 PMID:32814053; IPI with STEAP1 PMID:33961781
- KIF24: enables, IPI with CCP110 PMID:21620453; IPI with CEP97 PMID:21620453; IPI with CCP110 PMID:24421332; IPI with CEP97 PMID:24421332; 16 more
- RWDD2A: enables, IPI with ATG7 PMID:28514442; IPI with PSMB1 PMID:32296183; IPI with ARHGEF6 PMID:32296183; IPI with MCMBP PMID:32296183; 1 more
- BTBD18: enables, IPI with NXF1 PMID:32296183
- TRIOBP: enables, IPI with TERF1 PMID:24692559
- FLT1: enables, IPI with VEGFA PMID:10543948; IPI with PTPRJ PMID:12771128; IPI with VEGFA PMID:1312256; IPI with PGF PMID:14684734; 10 more
- CRTAC1: enables, IPI with AQP1 PMID:25416956; IPI with MAPRE2 PMID:25416956; IPI with MORN4 PMID:25416956; IPI with MAPRE2 PMID:31515488; 3 more
- ERLIN1: enables, IPI with ERLIN2 PMID:19240031; IPI with ERLIN2 (occurs in nucleus) PMID:21343306; IPI with SYVN1 PMID:21343306; IPI with AMFR PMID:21343306; 17 more
- PLAAT4: enables, IPI with TSPAN6 PMID:22908223; IPI with SGTA PMID:25416956; IPI with SGTA PMID:31515488; IPI with PIK3R3 PMID:32296183
- LNPEP (leucyl and cystinyl aminopeptidase): enables, IPI with TNKS2 PMID:12080061; IPI with TNKS2 PMID:22153077; IPI with TCF4 PMID:25416956; IPI with REL PMID:25416956; 24 more
- PPTC7: enables, IPI with BNIP3 PMID:27499296; IPI with BNIP3 PMID:28514442; IPI with BCL6 PMID:32296183; IPI with BNIP3 PMID:32296183; 6 more
- HAUS8: enables, IPI with HAUS6 PMID:19369198; IPI with HAUS6 PMID:20360068; IPI with HAUS6 PMID:24981860; IPI with HAUS6 PMID:25173975; 19 more
- PBLD: enables, IPI with TRIP13 PMID:16189514; IPI with STRAP PMID:17929853; IPI with TCF4 PMID:25416956; IPI with TRIP13 PMID:25416956; 15 more
- PDP1: enables, IPI with CBFA2T2 PMID:25416956; IPI with INCA1 PMID:32296183; IPI with KRTAP6-2 PMID:32296183; IPI with UniProtKB:Q6FHY5 PMID:32296183
- NUP58: enables, IPI with HTT PMID:17500595; IPI with NUP62 PMID:21516116; IPI with ABI3 PMID:21516116; IPI with HTT PMID:23275563; 128 more
- MYCBP: enables, IPI with MYCBPAP PMID:12151104; IPI with MYCBPAP (occurs in cytoplasm) PMID:12151104; IPI with CFAP91 (occurs in cytoplasm) PMID:12223483; IPI with MYCBPAP (occurs in cytoplasm) PMID:12223483; 11 more
- ANXA9: enables, IPI with PPL PMID:22841549; IPI with PPL PMID:33961781
- PGPEP1: enables, IPI with AQP1 PMID:32296183; IPI with UBE2E3 PMID:32296183; IPI with NTAQ1 PMID:32296183; IPI with UBE2E2 PMID:32296183
- PKMYT1: enables, IPI with CDK1 PMID:10373560; IPI with CCNB1 PMID:10373560; IPI with CCNB1 PMID:23397142; IPI with CDK1 PMID:23602568; 25 more
- MSRA: enables, IPI with SELENBP1 PMID:32296183; IPI with P4HA3 PMID:32296183; IPI with EFCAB11 PMID:32296183; IPI with CTNNA3 PMID:32296183; 3 more
- VRK1: enables, IPI with ATF2 (occurs in nucleus) PMID:15105425; IPI with JUN (occurs in nucleus; occurs in chromatin) PMID:15378002; IPI with TP53 (occurs in nucleus) PMID:15542844; IPI with RAN (occurs in nucleus; occurs in cytosol) PMID:18617507; 18 more
- FAN1 (FANCD2 and FANCI associated nuclease 1): enables, IPI with FANCD2 PMID:20603015; IPI with FANCI PMID:20603015; IPI with FANCD2 PMID:20603016; IPI with MLH1 PMID:20603073; 3 more
- CD9: enables, IPI with PTGFRN PMID:11278880; IPI with IGSF8 PMID:11504738; IPI with ITGB1 PMID:12796480; IPI with CD81 PMID:12796480; 13 more
- OSBPL3: enables, IPI with UniProtKB:Q9Q2G4 PMID:22190034; IPI with PLK4 PMID:32296183; IPI with PRPF3 PMID:32296183; IPI with WT1 PMID:32296183; 20 more
- SDHB: enables, IPI with FXN PMID:15961414; IPI with SDHA PMID:19688755; IPI with SDHAF1 (occurs in mitochondrion) PMID:24606901; IPI with SDHA PMID:24606901; 12 more
- CNOT2: enables, IPI with CNOT1 PMID:10637334; IPI with CNOT3 PMID:16189514; IPI with CNOT1 PMID:16778766; IPI with CNOT3 PMID:16778766; 35 more
- COPS9: enables, IPI with RPL11 PMID:23776465; IPI with CUL1 PMID:23776465; IPI with CUL3 PMID:23776465; IPI with COPS5 PMID:23776465; 4 more
- ANAPC4: enables, IPI with CDC27 PMID:20360068; IPI with CDC20 PMID:20360068; IPI with CDC27 PMID:21241890; IPI with NEK2 PMID:23288039; 11 more
- LRRC23: enables, IPI with CEP55 PMID:32296183; IPI with RSPH3 PMID:37804054; IPI with RSPH9 PMID:38091523
- LTBP1: enables, IPI with FBN1 PMID:12429738; IPI with FBN2 PMID:12429738; IPI with FBN1, LTBP2 PMID:17293099; IPI with ADAMTSL2 PMID:18677313; 5 more
- KIAA1217: enables, IPI with HSBP1 PMID:25416956; IPI with KRT15 PMID:25416956; IPI with GOLGA2 PMID:25416956; IPI with TRAF1 PMID:25416956; 19 more
- TESK1: enables, IPI with SPRY4 PMID:12027893; IPI with SPRY4 PMID:15584898; IPI with YWHAE PMID:36931259
- PGLYRP2: enables, IPI with SGTA PMID:32296183
- USP21: enables, IPI with UCHL1 PMID:19615732; IPI with KRT40 PMID:25416956; IPI with BEND3 PMID:26100909; IPI with BAZ2A PMID:26100909; 6 more
- LRP12: enables, IPI with SNAPIN PMID:12809483; IPI with ZFYVE9 PMID:12809483; IPI with ACTN2 PMID:12809483; IPI with RACK1 PMID:12809483; 2 more
- STRIP1: enables, IPI with PPP2CB PMID:18782753; IPI with PPP2CA PMID:18782753; IPI with STK26 PMID:18782753; IPI with CTTNBP2NL PMID:18782753; 21 more
- ACKR1: enables, IPI with CCR5 PMID:18230715; IPI with UniProtKB:P22290 PMID:21743458
- PCOTH (prostate and testis expressed opposite C1QTNF9B and MIPEP): enables, IPI with PSMA3 PMID:25416956
- PHF19 (PHD finger protein 19): enables, IPI with SUZ12 PMID:23104054; IPI with RIOX1 PMID:23160351; IPI with SUV39H1 PMID:23455924; IPI with KDM1A PMID:23455924; 25 more
- ARHGAP24: enables, IPI with FLNA (occurs in annulate lamellae) PMID:16862148; IPI with HTT PMID:17500595
- DENND5A: enables, IPI with GOLGA6L9 PMID:32296183; IPI with GRID2IP PMID:36115835; IPI with MPDZ PMID:36115835; IPI with DLG4 PMID:36115835; 15 more
- TPRN: enables, IPI with PPP1CA PMID:22321011; IPI with PARP1 PMID:23213405; IPI with TOP1 PMID:23213405; IPI with TOP2A PMID:23213405; 17 more
- DNAJC12: enables, IPI with HSPA8 PMID:24122553; IPI with TPH1 PMID:28514442; IPI with TPH1 PMID:33961781
- GTF3C2: enables, IPI with GTF3C1 PMID:17409385; IPI with MTOR PMID:20543138; IPI with GTF3C1 PMID:20543138; IPI with RPTOR PMID:20543138; 2 more
- CLTCL1: enables, IPI with SLC2A4 PMID:19478182; IPI with VAMP2 PMID:19478182; IPI with GGA2 PMID:19478182; IPI with AP2B1 PMID:19509056; 1 more
- TGIF2LY: enables, IPI with NAB2 PMID:25416956; IPI with MBIP PMID:25416956; IPI with NAB2 PMID:32296183
- C4BPA: enables, IPI with C4BPB (occurs in blood plasma) PMID:14607961; IPI with UniProtKB:P13050 PMID:16330538; IPI with CRP PMID:17244159
- SPATA6: enables, IPI with DDX6 PMID:32296183; IPI with GEM PMID:32296183; IPI with MAGOHB PMID:32296183; IPI with AP1M1 PMID:32296183; 2 more
- NRSN1: enables, IPI with FATE1 PMID:25416956; IPI with FCGR1A PMID:32296183; IPI with GPA33 PMID:32296183; IPI with TMEM106C PMID:32296183; 3 more
- UBTF: enables, IPI with TAF1 (occurs in nucleus) PMID:12498690; IPI with NUCLEOLIN PMID:16777843; IPI with APTX PMID:16777843; IPI with POLR1G PMID:16809778; 15 more
- POLI: enables, IPI with DAZAP2 PMID:16189514; IPI with UBC PMID:16763556; IPI with UniProtKB:Q6FI35 PMID:16763556; IPI with XRCC1 PMID:18923427; 13 more
- TIMM23: enables, IPI with TIMM50 PMID:15044455; IPI with TIMM21 (occurs in mitochondrion) PMID:23260140; IPI with TIMM17B PMID:23263864; IPI with SLC16A7 PMID:32296183; 19 more
- NUP153: enables, IPI with XPO5 PMID:11777942; IPI with SENP2 PMID:11896061; IPI with TPR PMID:12802065; IPI with EPHB2 PMID:17255949; 9 more
- NUP62CL: enables, IPI with OGT PMID:16189514; IPI with OGT PMID:25416956; IPI with AGR2 PMID:25416956; IPI with OGT PMID:26871637; 6 more
- KCNJ12: enables, IPI with DLG1 PMID:24550280; IPI with SCRIB PMID:24550280; IPI with SCRIB PMID:30126976; IPI with EMD PMID:32296183; 22 more
- CLDND2: enables, IPI with FFAR2 PMID:32296183; IPI with GPR37L1 PMID:32296183; IPI with MUC1 PMID:32296183; IPI with BLCAP PMID:32296183; 21 more
- FABP3: enables, IPI with NUP62 PMID:21516116; IPI with SHTN1 PMID:25416956; IPI with NUP62 PMID:25416956; IPI with SHTN1 PMID:32296183; 1 more
- BUD23 (BUD23 rRNA methyltransferase and ribosome maturation factor): enables, IPI with TRMT112 (occurs in nucleus) PMID:25851604; IPI with TRMT112 (occurs in nucleus) PMID:28514442; IPI with TRMT112 (occurs in nucleus) PMID:32296183; IPI with TRMT112 (occurs in nucleus) PMID:33961781; 3 more
- PFKL: enables, IPI with PFKM PMID:21988832; IPI with OGT PMID:22923583; IPI with KRTAP5-9 PMID:25416956; IPI with KRTAP10-7 PMID:25416956; 2 more
- CCDC47: enables, IPI with TIRAP PMID:21903422; IPI with UniProtKB:Q6PDS3 PMID:21903422; IPI with STING1 PMID:21903422; IPI with IRF7 PMID:21903422; 9 more
- TOGARAM1: enables, IPI with CEP104 PMID:26638075; IPI with CCDC66 PMID:32453716; IPI with CEP104 PMID:32453716; IPI with CSPP1 PMID:32453716; 3 more
- MYO1F: enables, IPI with OSTF1 PMID:28514442; IPI with SH3BP2 PMID:32296183; IPI with ATOSB PMID:32296183; IPI with SCNM1 PMID:32296183; 1 more
- DENND4A: enables, IPI with YWHAZ PMID:15161933; IPI with YWHAZ PMID:28514442; IPI with YWHAZ PMID:33961781; IPI with YWHAZ PMID:35271311; 1 more
- FANCA: enables, IPI with FANCG (occurs in nucleus) PMID:10627486; IPI with FANCG (occurs in nucleus) PMID:10652215; IPI with FANCG (occurs in nucleus) PMID:11063725; IPI with FANCF PMID:11063725; 19 more
- BAX: enables, IPI with BCL2A1 PMID:10753914; IPI with SH3GLB1 PMID:11161816; IPI with BCL2L10 PMID:11278245; IPI with BAK1 PMID:11571294; 94 more
- CYP2C8: enables, IPI with PRPF40A PMID:32814053; IPI with LAMP2 PMID:32814053; IPI with SH3GLB1 PMID:32814053
- ING2: enables, IPI with SKIL PMID:18334480; IPI with PCNA PMID:19730436; IPI with SMURF1 PMID:20621832; IPI with SIN3A PMID:20676127; 2 more
- PDE1A: enables, IPI with HTT PMID:32814053
- NUDT2: enables, IPI with MCM6 PMID:25416956; IPI with DDIT4L PMID:32296183; IPI with PLEKHF2 PMID:32296183
- ZNF621: enables, IPI with TRIM28 PMID:33961781
- CLEC10A: enables, IPI with TMEM218 PMID:32296183; IPI with UniProtKB:A5PKU2 PMID:32296183; IPI with BET1 PMID:32296183; IPI with PRAF2 PMID:32296183; 24 more
- MYLK2: enables, IPI with MEF2C PMID:21556048; IPI with HSP90AB1 PMID:22939624; IPI with MTRFR PMID:28514442; IPI with SMDT1 PMID:28514442; 6 more
- RAB11FIP5: enables, IPI with NAPG PMID:11278501; IPI with RAB11FIP4 PMID:12470645; IPI with RAB11A PMID:24591568; IPI with SNX18 PMID:24591568; 6 more
- NEU4: enables, IPI with PLSCR1 PMID:16189514; IPI with MDFI PMID:19060904; IPI with MDFI PMID:19447967; IPI with MDFI PMID:21516116; 9 more
- MPHOSPH9: enables, IPI with YWHAG PMID:20936779; IPI with CCP110 PMID:30375385; IPI with KIF24 PMID:30375385; IPI with CEP97 PMID:30375385; 2 more
- DNAJA1 (DnaJ heat shock protein family (Hsp40) member A1): enables, IPI with AICDA PMID:22085931; IPI with KCNQ4 PMID:23431407; IPI with HTT PMID:25959826; IPI with PRKN PMID:32814053; 1 more
- KLF4: enables, IPI with CTBP1 PMID:19751731; IPI with MBD3 PMID:24048479; IPI with HGS PMID:32296183; IPI with HSF2BP PMID:32296183; 5 more
- VPS9D1: enables, IPI with RAD51D PMID:32296183; IPI with CCDC172 PMID:32296183; IPI with TRIM27 PMID:32296183; IPI with TRIM21 PMID:32296183; 22 more
- MECOM (MDS1 and EVI1 complex locus): enables, IPI with MAPK8 PMID:10856240; IPI with UniProtKB:P49186 PMID:10856240; IPI with UniProtKB:P56546 PMID:11328817; IPI with CTBP1 PMID:11568182; 16 more
- TEKT5: enables, IPI with KLHL38 PMID:25416956; IPI with TNS2 PMID:25416956; IPI with CSKMT PMID:32296183; IPI with EYA2 PMID:32296183; 40 more
- HGS (hepatocyte growth factor-regulated tyrosine kinase substrate): enables, IPI with NF2 PMID:10861283; IPI with NF2 PMID:11779178; IPI with TSG101 PMID:12802020; IPI with TOM1L1 PMID:15611048; 298 more
- GALR2: enables, IPI with GAL PMID:23597562; IPI with GAL PMID:25691535
- DLG1: enables, IPI with PBK PMID:10779557; IPI with KIF13B PMID:10859302; IPI with ATP2B2 PMID:11274188; IPI with TJAP1 PMID:11602598; 515 more
- BBC3: enables, IPI with IKBKB PMID:26212789; IPI with LAMP2 PMID:26212789; IPI with NDUFAB1 PMID:32296183; IPI with HGS PMID:32296183; 32 more
- AIG1 (androgen induced 1): enables, IPI with RCHY1 PMID:21988832; IPI with LEUTX PMID:32296183; IPI with AQP9 PMID:32296183; IPI with SEC22B PMID:32296183; 42 more
- LMNB1: enables, IPI with LMNA PMID:21346760; IPI with LMNA (occurs in nucleus) PMID:21988832; IPI with UniProtKB:Q05322 PMID:25158218; IPI with KPNA1 PMID:26496610; 31 more
- MSLN: enables, IPI with MUC16 PMID:14676194; IPI with APPBP2 PMID:32296183
- CYP4F2: enables, IPI with NCK1 PMID:17474147; IPI with CREB3 PMID:25910212; IPI with PGRMC2 PMID:32296183; IPI with LEPROTL1 PMID:32296183; 34 more
- NCF2 (neutrophil cytosolic factor 2): enables, IPI with NCF4 PMID:11483497; IPI with CYBA PMID:11733522; IPI with NCF4 PMID:12887891; IPI with PRKCD PMID:15591124; 23 more
- SAMD9L: enables, IPI with EEA1 PMID:24029230
- HLA-DRB1: enables, IPI with UniProtKB:P0A0M0 PMID:21081917; IPI with CD4 PMID:27114505; IPI with HLA-DRA, COL2A1 PMID:9354468
- EFNB3: enables, IPI with EPHA4 PMID:19875447; IPI with EPHA4 PMID:23812375; IPI with EPHA4 PMID:28514442; IPI with EPHA4 PMID:33961781; 22 more
- ELL2: enables, IPI with EAF1 PMID:21729782; IPI with EAF1 PMID:28514442; IPI with PRKAB2 PMID:32296183; IPI with EXOC8 PMID:32296183; 22 more
- HAUS7: enables, IPI with ATF4 PMID:16189514; IPI with HAUS6 PMID:19369198; IPI with ATF4 PMID:19447967; IPI with HAUS6 PMID:20360068; 13 more
- TSC22D1: enables, IPI with SMAD4 PMID:15881652; IPI with TPT1 PMID:18325344; IPI with TSC22D4 PMID:21448135; IPI with BMPR1B PMID:21791611; 18 more
- VXN: enables, IPI with ZNF76 PMID:32296183; IPI with FHL2 PMID:32296183; IPI with CEP70 PMID:32296183; IPI with NTAQ1 PMID:32296183; 1 more
- DRD1: enables, IPI with CAV2 PMID:15569306; IPI with VPS35 PMID:27460146; IPI with PRKCA PMID:32814053; IPI with YWHAG PMID:32814053; 4 more
- POLR1E: enables, IPI with NFKBIB PMID:14743216; IPI with POLR1G PMID:16809778; IPI with CREBBP PMID:24207024; IPI with SIRT7 PMID:24207024; 2 more
- PICALM: enables, IPI with AP2A1 PMID:16262731; IPI with PIMREG PMID:16491119; IPI with VAMP2 PMID:22118466; IPI with VAMP3 PMID:22118466; 8 more
- HES4: enables, IPI with SNCA PMID:32814053; IPI with HTT PMID:32814053; IPI with GTF2B PMID:32814053; IPI with DR1 PMID:32814053; 2 more
- MSH2: enables, IPI with MSH6 PMID:10856833; IPI with EXO1 PMID:10856833; IPI with EXO1 PMID:11427529; IPI with EXO1 PMID:11429708; 34 more
- TK1: enables, IPI with UniProtKB:Q1RN33 PMID:25416956; IPI with UniProtKB:A0A087WZT3 PMID:32296183; IPI with APP PMID:32814053; IPI with KAT5 PMID:32814053
- LGALS7: enables, IPI with TGM5 PMID:32296183; IPI with HSPA6 PMID:32296183; IPI with SSBP1 PMID:32296183; IPI with TAB1 PMID:32296183; 4 more
- MCOLN2: enables, IPI with TMEM176A PMID:25130899
- METTL22: enables, IPI with KIN PMID:23349634; IPI with VCP, ASPSCR1 PMID:23349634; IPI with KIN PMID:33961781
- IL22: enables, IPI with IL10RB PMID:12513909; IPI with IL22RA1 PMID:12513909; IPI with IL22RA1 PMID:15120653; IPI with IL22RA1 PMID:18599299; 3 more
- PKN3: enables, IPI with ARHGAP10 PMID:11432776; IPI with ARHGAP26 PMID:11432776; IPI with GOLGA2 PMID:32296183; IPI with KRT31 PMID:32296183; 7 more
- ATP2A2: enables, IPI with TRAM2 PMID:14749390; IPI with HRC (occurs in heart) PMID:17526652; IPI with OPRD1 PMID:20528919; IPI with SLC35G1 PMID:22084111; 32 more
- LDLR: enables, IPI with UniProtKB:Q60841 PMID:10571240; IPI with LDLRAP1 PMID:12221107; IPI with PCSK9 PMID:17452316; IPI with PCSK9 PMID:17461796; 18 more
- KRT35: enables, IPI with UniProtKB:A0A1B0GWI1 PMID:32296183; IPI with FAM221B PMID:32296183; IPI with HGS PMID:32296183; IPI with OIP5 PMID:32296183; 83 more
- CDH17: enables, IPI with UBQLN2 PMID:32296183
- SAPCD2: enables, IPI with GPSM2 PMID:26766442; IPI with PARD3 PMID:26766442; IPI with RALBP1 PMID:28514442; IPI with RALBP1 PMID:31980649; 14 more
- CCNT2: enables, IPI with CDK9 PMID:15563843; IPI with MDFI PMID:17289077; IPI with MDFIC PMID:17289077; IPI with HEXIM1 PMID:19883659; 12 more
- PCDHGA4 (protocadherin gamma subfamily A, 4): enables, IPI with SGTA PMID:32296183; IPI with PAEP PMID:32296183; IPI with NRM PMID:32296183
- SLC16A11: enables, IPI with BSG PMID:28666119
- NAP1L4: enables, IPI with UniProtKB:P04608 PMID:22190034; IPI with NAP1L1 PMID:24981860; IPI with NAP1L1 PMID:28514442; IPI with NAP1L1 PMID:33961781
- KIF5C: enables, IPI with TRAK2 PMID:15644324; IPI with TRAK1 PMID:15644324; IPI with CSNK2A2 (occurs in cytoplasm) PMID:19011756; IPI with CSNK2A1 (occurs in cytoplasm) PMID:19011756; 2 more
- CUL4A: enables, IPI with CAND1 PMID:12504025; IPI with CAND1 (occurs in ubiquitin ligase complex) PMID:12504026; IPI with CAND1 (occurs in ubiquitin ligase complex) PMID:12609982; IPI with DDB1 PMID:14739464; 47 more
- CDK2AP2: enables, IPI with CDK2AP1 PMID:14985111; IPI with CDK2 PMID:23781148; IPI with MRFAP1L1 PMID:32296183
- NHERF1: enables, IPI with TBC1D10A PMID:11285285; IPI with SLC26A6 PMID:12444019; IPI with CFTR PMID:12471024; IPI with CLCN3 PMID:12471024; 81 more
- PIERCE1: enables, IPI with FHL3 PMID:25416956; IPI with FHL3 PMID:32296183
- DCST1: enables, IPI with STAT2 PMID:27782195
- STING1: enables, IPI with RIGI PMID:18724357; IPI with SSR2 PMID:18724357; IPI with MAVS PMID:18724357; IPI with TBK1 PMID:18724357; 51 more
- IVD (isovaleryl-CoA dehydrogenase): enables, IPI with ACTN3 PMID:32296183; IPI with GPSM3 PMID:32296183
- DCAF12: enables, IPI with DDB1 PMID:16949367; IPI with DDB1 PMID:19966799; IPI with DDB1 PMID:35271311
- TRAP1: enables, IPI with PINK1 PMID:17579517; IPI with SRC PMID:23564345; IPI with SDHA PMID:23747254; IPI with HSD17B10 (occurs in mitochondrion) PMID:29128334
- SEPTIN4: enables, IPI with UniProtKB:Q4V8G5 PMID:17685441; IPI with XIAP PMID:21185211; IPI with SIAH1 PMID:21185211; IPI with XIAP PMID:21695558; 10 more
- PDLIM4: enables, IPI with TRIP6 PMID:10826496; IPI with SRC PMID:19307596; IPI with NQO1 PMID:21636573; IPI with SDCBP PMID:32296183; 25 more
- PPP3R2: enables, IPI with TFCP2 PMID:25416956; IPI with SPATA33 PMID:34446558
- RNF150: enables, IPI with C3orf52 PMID:32296183; IPI with PRKCA PMID:32814053; IPI with YWHAG PMID:32814053; IPI with SETDB1 PMID:32814053; 2 more
- PPP2R2A: enables, IPI with PPP2R1A PMID:15761952; IPI with TP53 PMID:17245430; IPI with PPP2R1A PMID:17245430; IPI with PPP2R1A PMID:17529992; 39 more
- FARSA: enables, IPI with FARSB PMID:20223217; IPI with ECSIT PMID:21163940; IPI with UniProtKB:P19712-PRO_0000038050 PMID:24965446; IPI with ABI3 PMID:25416956; 6 more
- BUB1B: enables, IPI with CDC20 PMID:11030144; IPI with CDC20 PMID:15525512; IPI with PLK1 PMID:16760428; IPI with KNL1 PMID:17981135; 51 more
- MTIF3: enables, IPI with SIAH1 PMID:25416956; IPI with UniProtKB:A0A087WZY1 PMID:32296183; IPI with TUFM PMID:32296183; IPI with SERTM1 PMID:32296183; 73 more
- KRTAP3-1 (keratin associated protein 3-1): enables, IPI with NOTCH2NLA PMID:25416956; IPI with UniProtKB:A2BDE7 PMID:32296183; IPI with UniProtKB:A2RRC6 PMID:32296183; IPI with CYSRT1 PMID:32296183; 82 more
- RAB9A: enables, IPI with HOOK1 PMID:15471887; IPI with GCC2 PMID:18243103; IPI with PLEKHM2 PMID:18787122; IPI with RHOBTB3 PMID:19490898; 26 more
- SCNM1: enables, IPI with PLSCR1 PMID:25416956; IPI with ZBTB14 PMID:25416956; IPI with KRT38 PMID:25416956; IPI with TRIM37 PMID:25416956; 195 more
- KRT83: enables, IPI with KRT38 PMID:25416956; IPI with KRTAP10-7 PMID:25416956; IPI with KRTAP10-8 PMID:25416956; IPI with KRTAP10-9 PMID:25416956; 39 more
- SMAD2: enables, IPI with ZFYVE9 PMID:10615055; IPI with SNW1 PMID:11278756; IPI with DAB2 PMID:11387212; IPI with SMAD4 (occurs in nucleus; occurs in cytoplasm) PMID:11779503; 77 more
- SHLD2: enables, IPI with SHLD3 PMID:29656893; IPI with SHLD1 PMID:29656893; IPI with MAD2L2 PMID:29656893; IPI with TP53BP1 PMID:29789392; 3 more
- SLC48A1: enables, IPI with MEOX2 PMID:25416956; IPI with LAMP1 PMID:32296183; IPI with COMT PMID:32296183; IPI with EBP PMID:32296183; 3 more
- COX20: enables, IPI with MT-CO2 PMID:23125284; IPI with SCO2, SCO1, MT-CO2 PMID:24403053; IPI with SCO2, SCO1, MT-CO2, COA6 PMID:28330871; IPI with COX18 PMID:28330871; 21 more
- DHX8: enables, IPI with ARRB2 PMID:16820410; IPI with CHERP PMID:22365833; IPI with NKAP PMID:22365833; IPI with ISY1 PMID:22365833; 8 more
- TICAM1 (TIR domain containing adaptor molecule 1): enables, IPI with TRAF6 PMID:14982987; IPI with TNFAIP3 PMID:15142865; IPI with TBK1 PMID:15841462; IPI with TBK1 PMID:19416887; 9 more
- SLC25A23: enables, IPI with MCU PMID:24430870; IPI with MICU1 PMID:24430870; IPI with APPBP2 PMID:25416956
- TMEM50A: enables, IPI with LEPROT PMID:32296183; IPI with LEPROTL1 PMID:32296183; IPI with COMT PMID:32296183; IPI with AQP6 PMID:32296183; 6 more
- CLEC14A: enables, IPI with FLT4 PMID:27991863; IPI with CLDN4 PMID:32296183; IPI with CYB561D2 PMID:32296183; IPI with TSPAN2 PMID:32296183; 10 more
- SOS1: enables, IPI with NCK2 PMID:10026169; IPI with NCK1 PMID:10026169; IPI with NCK1 PMID:10206341; IPI with HCK PMID:12029088; 53 more
- PITPNM1 (phosphatidylinositol transfer protein membrane associated 1): enables, IPI with TFCP2 PMID:25416956
- CACTIN: enables, IPI with NFKBIL1 PMID:20829348; IPI with TRIM39 PMID:26363554; IPI with CLK2 PMID:32296183
- SNAPC5: enables, IPI with SNAPC4 PMID:11056176; IPI with NMI PMID:16189514; IPI with NMI PMID:21516116; IPI with ZNRD2 PMID:25416956; 39 more
- SPAST (spastin): enables, IPI with ATL1 PMID:16815977; IPI with TUBA1B PMID:17389232; IPI with CHMP1B PMID:18997780; IPI with REEP1 PMID:20200447; 7 more
- PPL: enables, IPI with AKT1 PMID:12244133; IPI with HTT PMID:17500595; IPI with AKT1 PMID:18624398; IPI with ANXA9 PMID:22841549; 39 more
- LINC00588 (long independently transcribed non-coding RNA 588): enables, IPI with RBPMS PMID:25416956
- MYL6B: enables, IPI with UniProtKB:Q02440 PMID:15510214; IPI with IQGAP3 PMID:21299499; IPI with SPA17 PMID:25416956; IPI with SPA17 PMID:28514442; 2 more
- EBF2: enables, IPI with TRAF2 PMID:32296183; IPI with TRAF1 PMID:32296183; IPI with EBF3 PMID:32296183
- FXYD6: enables, IPI with CREB3L1 PMID:25416956; IPI with TMEM72 PMID:32296183; IPI with PEX12 PMID:32296183; IPI with MGST3 PMID:32296183; 46 more
- MAP4: enables, IPI with NCK1 PMID:17474147; IPI with KNSTRN PMID:29180244; IPI with CAPN1 PMID:33961781; IPI with CAPN1 PMID:35271311; 20 more
- FAM217A: enables, IPI with TEX11 PMID:32296183
- C17orf75: enables, IPI with UniProtKB:Q8K0F1 PMID:29084197; IPI with FAM91A1, WDR11 PMID:29426865; IPI with MESD PMID:32296183; IPI with DUSP29 PMID:32296183; 1 more
- ATP5PO: enables, IPI with PNMA1 PMID:21516116; IPI with KRT13 PMID:25416956; IPI with NDC80 PMID:25416956; IPI with ZBTB14 PMID:25416956; 19 more
- ZG16B: enables, IPI with TLR2 PMID:20802527; IPI with SGTA PMID:25416956; IPI with PNMA1 PMID:25416956; IPI with UBQLN1 PMID:25416956; 8 more
- ARMC9: enables, IPI with SIAH1 PMID:25416956; IPI with CMTM5 PMID:25416956; IPI with KLHL8 PMID:32296183; IPI with CCDC66 PMID:32453716; 6 more
- NPC1L1: enables, IPI with RAB11FIP2 PMID:19542231; IPI with NPC2 PMID:22095670; IPI with NUMB PMID:24336247; IPI with UniProtKB:Q9ERG0-1 PMID:29880681; 1 more
- ATG7: enables, IPI with ATG12 PMID:11096062; IPI with GABARAP PMID:11096062; IPI with GABARAPL2 PMID:11096062; IPI with MAP1LC3A PMID:11096062; 21 more
- ABCA2: enables, IPI with GRID2IP PMID:36115835; IPI with MPDZ PMID:36115835; IPI with APBA1 PMID:36115835; IPI with TJP1 PMID:36115835; 14 more
- FOXRED2: enables, IPI with OS9 PMID:19706418; IPI with DNAJC10 PMID:19706418; IPI with SEL1L PMID:19706418; IPI with TXNDC16 PMID:21359175; 3 more
- DDX10: enables, IPI with RPL23A (occurs in nucleus) PMID:30021884; IPI with RPL23A (occurs in nucleus) PMID:33961781
- CCDC172: enables, IPI with UniProtKB:D3DUQ6 PMID:25416956; IPI with TXNDC9 PMID:25416956; IPI with DCTN2 PMID:25416956; IPI with HDDC3 PMID:25416956; 21 more
- CYSTM1 (cysteine rich transmembrane module containing 1): enables, IPI with GLP1R PMID:23864651; IPI with BAG3 PMID:32296183; IPI with SYT16 PMID:32296183
- FOXA1: enables, IPI with AR PMID:22722839; IPI with AR PMID:23260764; IPI with AR PMID:33640491
- MYF5: enables, IPI with UniProtKB:Q6RFH8 PMID:19829708; IPI with MSGN1 PMID:32296183; IPI with SNAPC5 PMID:32296183; IPI with RARG PMID:32296183; 23 more
- CASQ1: enables, IPI with STIM1 PMID:27185316; IPI with GAS2L2 PMID:32296183
- EXD2: enables, IPI with BRCA1, MRE11, RBBP8 PMID:26807646; IPI with RBBP8 PMID:26807646
- OXER1: enables, IPI with ZBTB32 PMID:32296183; IPI with VGLL3 PMID:32296183; IPI with RBFOX2 PMID:32296183; IPI with PRKAB2 PMID:32296183; 40 more
- MKNK1 (MAPK interacting serine/threonine kinase 1): enables, IPI with MAPK14 PMID:20936779; IPI with MAPK14 PMID:23455922; IPI with MAPK14 PMID:23602568; IPI with MAPK1 PMID:31980649; 30 more
- CD3G: enables, IPI with CATSPERH PMID:32296183; IPI with LAT PMID:32296183; IPI with MAL PMID:32296183; IPI with EMP1 PMID:32296183; 5 more
- DSP: enables, IPI with PKP1 PMID:10852826; IPI with PKP1 PMID:11790773; IPI with PKP2 PMID:11790773; IPI with COL17A1 PMID:12482924; 10 more
- CRYBA1: enables, IPI with CRYAB PMID:17046756; IPI with CRYBB1 PMID:21516116; IPI with CRYBB3 PMID:25416956; IPI with CRYBB1 PMID:25416956; 21 more
